Organism: Schizosaccharomyces pombe
Source: PomBase single-locus phenotype annotations

Genes whose perturbation gives this phenotype (4):
- bhd1 (folliculin bhd1): bhd1delta (deletion, cell growth assay) PMID:17556368
- pas1 (cyclin Pas1): pas1delta (deletion, cell growth assay) PMID:16115814
- tsc1 (Rheb GAP, hamartin Tsc1): tsc1delta (deletion, cell growth assay) PMID:16115814; tsc1delta (deletion, cell growth assay) PMID:17556368
- tsc2 (Rheb GAP, tuberin Tsc2): tsc2delta (deletion, cell growth assay) PMID:16115814

Phenotype: resistance to ethionine
An increased chemical resistance phenotype observed in the vegetative growth phase of the life cycle in which cells grow in the presence of a higher concentration of ethionine than normal.
Identifier: FYPO:0001557
Synonyms: resistance to ethionine during vegetative growth; resistance to S-ethylhomocysteine; resistant to ethionine
Parent terms: is a increased resistance to chemical during vegetative growth
